# CDK9-IN-8

Organism: Homo sapiens
Source: Probes & Drugs

Targets (4):
- CCND3 (cyclin D3): biochemical pActivity 6.85
- CCNT1 (cyclin T1): biochemical pActivity 7.92
- CDK4 (cyclin dependent kinase 4): biochemical pActivity 6.85
- CDK9 (cyclin dependent kinase 9): biochemical pActivity 7.92
